Organism: Macaca mulatta
Source: Gene Ontology annotations
Aspect: biological process
Evidence codes: IBA biological aspect of ancestor; IEA electronic annotation

Genes annotated directly (1):
- GHR: involved in, IEA; IBA

Genes annotated directly: involved in, IEA (5):
JAK2, PIK3R1, STAT3, IGF1, SOCS2

Genes annotated directly: involved in, IBA (7):
A1BG, CSH2, CSH3, CSH4, GH1, GHV, LOC718474

Further genes annotated to more specific terms (7):
- JAK3 (Janus kinase 3)
- TYK2 (tyrosine kinase 2)
- LOC114669853
- STAT5B (signal transducer and activator of transcription 5B)
- STAT5A (signal transducer and activator of transcription 5A)
- STAT6 (signal transducer and activator of transcription 6)
- JAK1 (Janus kinase 1)

GO term: growth hormone receptor signaling pathway
The series of molecular signals generated as a consequence of growth hormone receptor binding to its physiological ligand.
Identifier: GO:0060396
Synonyms: growth hormone receptor signalling pathway
Parent terms: is a cell surface receptor protein tyrosine kinase signaling pathway; part of cellular response to growth hormone stimulus
Child terms with annotated genes: growth hormone receptor signaling pathway via JAK-STAT (9)
